Organism: Xenopus laevis
Source: Gene Ontology annotations
Aspect: cellular component
Evidence codes: IEA electronic annotation; ISS sequence or structural similarity

Genes annotated directly (4):
- wtap.L (WT1 associated protein L homeolog): part of, ISS
- mettl14.L: part of, ISS; IEA
- cbll1.S (Cbl proto-oncogene-like 1, E3 ubiquitin protein ligase S homeolog): part of, ISS; IEA
- cbll1.L (Cbl proto-oncogene-like 1, E3 ubiquitin protein ligase L homeolog): part of, IEA

GO term: RNA N6-methyladenosine methyltransferase complex
A RNA methyltransferase complex that catalyzes the post-transcriptional methylation of adenosine to form N6-methyladenosine (m6A). In budding yeast, the MIS complex consists of Mum2p, Ime4p and Slz1p. In vertebrates, the complex consists of METTL3, METTL14 and associated components WTAP, ZC3H13, VIRMA, CBLL1/HAKAI and in some cases of RBM15 (RBM15 or RBM15B).
Identifier: GO:0036396
Synonyms: Mum2, Ime4, and Slz1 complex; WMM complex
Parent terms: is a methyltransferase complex
